Organism: Homo sapiens
Source: Gene Ontology annotations
Aspect: biological process
Evidence codes: IMP mutant phenotype

Genes annotated directly (1):
- MIR27B (microRNA 27b): involved in, IMP (occurs in mononuclear cell of bone marrow) PMID:24177325

GO term: positive regulation of cell adhesion involved in sprouting angiogenesis
Any process that activates or increases the frequency, rate or extent of cell adhesion involved in sprouting angiogenesis.
Identifier: GO:0106090
Parent terms: is a positive regulation of cell adhesion
Regulates: positively regulates cell adhesion involved in sprouting angiogenesis
